RNA-binding protein and cell line: HNRNPU K562
Species: Homo sapiens
Database: ENCODE eCLIP, as collected in the RBP Gene Set Collection v1.0
Content: genes whose RNA carries reproducible eCLIP peaks of the protein in the named cell line

Bound RNAs (131):
CCDC26, SLC2A1, ACTN4, NPLOC4, NEAT1, SND1, KIF5C-AS1, NUDT4, COMT, CCNY, ZEB2, NUMB, STK40, GTF3C1, OR51B5, ARL15, ULK1, WDR1, SMYD3, NOL4L, SETD5, SCARB1, MEPCE, SLC29A1, CDK5RAP2,
KBTBD11-OT1, OPN3, LINC01418, SREBF2, RBM33, SMAD3, ELOVL5, KMT2A, NFE2L1, LINC01287, XPO1, FAM178B, MPP1, FOXRED1, PLEKHB2, EZH1, SLC2A1-DT, ADAMTS14, POTEE, ZNF580, EPB41, MSH6, STEAP1B, BLVRB, GPI,
XIST, HIRA, KCNJ6, CHML, SLC6A6, NIBAN1, ERI3, CLN8, ELL2, ZNF581, PTPN1, MLXIP, LRRC41, KCNQ1OT1, CTTN, NOC2L, GNB1L, MRPS25, DNAJC6, SLC29A2, VEGFA, ANK1, MARCHF3, KMT5C, C22orf39,
PAQR8, RTN4, HBG2, PCSK9, EFHC1, ITGA5, NDUFV2, GARS1-DT, ANP32A, ANKS6, SSBP3, LINC01169, UQCC1, USP10, AKNA, TRAPPC10, GUK1, ZNF609, UNC50, THUMPD3-AS1, RTL10, HDAC1, CPED1, AP2A2, EIF4E,
MAPK1, HNRNPUL1, FAM13A, SLC6A9, DSCR4, PITPNA, STRN4, FSCN1, GABRG3, IGFL2-AS1, CAMKK2, ZNF274, UQCRC1, NOL3, PFKL, BCR, ZYX, KCNK5, FDFT1, PRKCB, SAFB, UBXN6, GRK6, MIR600HG, MED15,
CCDC12, HBE1, HNRNPL, CTBP2, CMIP, STRBP
